H3K4me1_Mobilized CD34 Primary Cells (part 3 of 3)
Homo sapiens, Harmonizome dataset Roadmap Epigenomics Histone Modification Site Profiles

Set type: histone modification site profile
Association: gene-histone modification site profile associations by modification of histone near gene in cell or tissue
Measurement: histone DNA-binding by ChIP-seq

Genes, continued:
PRR14L, PRR16, PRR18, PRR29, PRR4, PRR5-ARHGAP8, PRR7, PRR9, PRRG1, PRRG4, PRRT1, PRRT3, PRRT4, PRRX2, PRSS12, PRSS2, PRSS22, PRSS23, PRSS33, PRSS35, PRSS36, PRTFDC1, PRUNE2, PRXL2A, PRXL2C,
PSAT1, PSD3, PSENEN, PSG4, PSIP1, PSKH2, PSMA3-AS1, PSMA6, PSMA7, PSMB1, PSMC2, PSMC3, PSMC3IP, PSMC4, PSMD13, PSMD3, PSMD5, PSME3IP1, PSPH, PSRC1, PTCD1, PTCD2, PTCD3, PTCH2, PTCHD3,
PTCHD4, PTDSS2, PTF1A, PTGDS, PTGER2, PTGER3, PTGER4, PTGFR, PTGFRN, PTGIR, PTGIS, PTGR2, PTH2R, PTK6, PTN, PTOV1, PTP4A1, PTPA, PTPDC1, PTPN14, PTPN18, PTPN22, PTPN23, PTPN5, PTPN7,
PTPRD, PTPRE, PTPRF, PTPRM, PTPRR, PTPRT, PTRH1, PTRHD1, PTTG1, PTTG1IP, PTX4, PUDP, PURG, PUS10, PUS3, PUS7, PVR, PWP1, PXDC1, PXDN, PXMP2, PXMP4, PYDC1, PYGO2, PYROXD2,
QARS, QDPR, QNG1, QPCT, QPCTL, QRFP, QRSL1, QTRT1, R3HCC1, R3HDM1, RAB11FIP3, RAB11FIP4, RAB17, RAB19, RAB1B, RAB20, RAB21, RAB27A, RAB28, RAB2B, RAB36, RAB39A, RAB3A, RAB3B, RAB3C,
RAB3IL1, RAB40B, RAB4B, RAB4B-EGLN2, RAB5B, RAB9B, RABEP2, RABEPK, RABGAP1L, RABGEF1, RABL2B, RABL3, RAC3, RAD1, RAD17, RAD21L1, RAD51, RAD51AP1, RAD51AP2, RAD51C, RAD54L, RAD9A, RAET1E, RAET1G, RAET1K,
RAET1L, RAI14, RALYL, RAMAC, RAMP1, RAMP2, RAMP3, RANBP1, RANBP3L, RAP1GAP, RAP1GDS1, RAP2A, RAPGEF5, RAPGEF6, RAPGEFL1, RAPH1, RARB, RARRES1, RARS2, RASA4CP, RASD1, RASGEF1A, RASGRF1, RASGRF2, RASGRP1,
RASGRP4, RASL10B, RASL11B, RASSF10, RASSF4, RASSF6, RASSF7, RAVER1, RAX, RBBP7, RBFA, RBFOX2, RBM10, RBM11, RBM12B-AS1, RBM19, RBM20, RBM24, RBM26, RBM26-AS1, RBM34, RBM42, RBM43, RBM47, RBM48,
RBM7, RBM8A, RBMS1, RBMS2, RBMS3, RBMX2, RBP1, RBP4, RBP7, RBPJL, RCAN1, RCBTB1, RCBTB2, RCN1, RCN2, RCN3, RCOR3, RD3, RDH13, RDM1, RECQL, RECQL4, RECQL5, REEP2, REEP5,
RELA, RELB, RELL2, RELN, REM1, REM2, REN, RENBP, RER1, RERG, RETREG1, RETSAT, REV3L, REX1BD, REXO1, RFC1, RFC2, RFC3, RFC4, RFC5, RFESD, RFNG, RFPL2, RFT1, RFTN1,
RFWD3, RFX6, RFX8, RFXANK, RGL2, RGMA, RGS1, RGS10, RGS16, RGS2, RGS22, RGS5, RGS7, RGS7BP, RGS9, RHBDD2, RHBDF2, RHBG, RHCG, RHEBL1, RHNO1, RHOBTB1, RHOD, RHOJ, RHOT1,
RHOV, RHPN1, RHPN1-AS1, RIBC2, RIC3, RICTOR, RIDA, RIIAD1, RILPL1, RIMKLA, RIMS1, RIMS4, RIN1, RIOK3, RIOX2, RIPK2, RIPOR2, RIPOR3, RIPPLY2, RIPPLY3, RITA1, RLN2, RMDN1, RMDN3, RMND1,
RMND5B, RMP64, RNASE2, RNASE2CP, RNASEH1, RNF121, RNF135, RNF138P1, RNF139, RNF152, RNF157, RNF169, RNF175, RNF180, RNF181, RNF182, RNF20, RNF207, RNF214, RNF25, RNF26, RNF31, RNF32, RNF32-DT, RNF39,
RNF4, RNF40, RNF43, RNF44, RNF7, RNGTT, RNLS, RNMT, RNPEP, RNU11, RNU4ATAC, RNU6ATAC, ROGDI, ROMO1, ROR1, ROR2, RPA1, RPA2, RPAIN, RPAP1, RPF2, RPGR, RPIA, RPL12, RPL23,
RPL23AP53, RPL23AP82, RPL24, RPL27, RPL28, RPL30, RPL39L, RPL7, RPL7A, RPL7L1, RPL9, RPLP1, RPN1, RPP25L, RPP40, RPPH1, RPRM, RPS10, RPS10-NUDT3, RPS13, RPS21, RPS23, RPS25, RPS26, RPS27A,
RPS3A, RPS5, RPS6KA2, RPS6KA5, RPS6KA6, RPS6KB1, RPSA2, RPSAP52, RPUSD1, RPUSD3, RRAD, RRAGA, RRAGC, RRAS, RRM1, RRM2, RRN3P2, RRP1B, RRP7A, RRP7BP, RRP9, RSF1, RSKR, RSL1D1, RSPH1,
RSPH3, RSPH4A, RSPO1, RSPO4, RSPRY1, RTCB, RTF2, RTKN2, RTL10, RTL3, RTL4, RTL5, RTL6, RTL8A, RTL8B, RTN1, RTN4IP1, RTN4R, RTTN, RUBCN, RUFY4, RUNDC1, RUNDC3A, RUNDC3B, RUNX1T1,
RUNX3, RUVBL2, RWDD1, RWDD2A, RWDD3, RWDD4, RYR2, RYR3, S100A1, S100A8, S100A9, S100B, S1PR1, S1PR3, S1PR5, SAAL1, SACK1A, SACK1B, SACK1F, SACK1H, SACS, SALL2, SALL3, SAMD1, SAMD12-AS1,
SAMD14, SAMD4A, SAMD5, SAMD8, SAMM50, SAMSN1, SAMTOR, SANBR, SAP30BP, SAPCD2, SAR1B, SARM1, SARS2, SASH1, SASS6, SAT1, SAT2, SATB1, SAXO4, SBSPON, SCAF4, SCAI, SCAMP1, SCAND1, SCARA3,
SCARF2, SCARNA9, SCD5, SCG3, SCG5, SCGB1A1, SCGB3A1, SCGN, SCIMP, SCIN, SCLT1, SCLY, SCMH1, SCN1B, SCN3A, SCN3B, SCN4B, SCN5A, SCN8A, SCNM1, SCNN1G, SCP2, SCPEP1, SCRIB, SCRN1,
SCRN2, SCRT2, SCUBE2, SCUBE3, SDC3, SDE2, SDF2L1, SDHAP3, SDHD, SDK1, SDK2, SDR42E1, SDS, SDSL, SEC11A, SEC11C, SEC14L1, SEC14L2, SEC14L4, SEC16A, SEC22A, SEC23A, SEC24A, SEC24C, SEC24D,
SEC61A2, SECTM1, SELENOI, SELENOM, SELENOS, SELENOW, SEMA3A, SEMA3E, SEMA3F, SEMA4B, SEMA4F, SEMA5A, SEMA5B, SEMA6A, SEMA6D, SENP1, SEPSECS, SEPTIN10, SEPTIN3, SEPTIN7P2, SEPTIN7P9, SEPTIN8, SEPTIN9, SERAC1, SERBP1,
SERF2, SERGEF, SERHL2, SERINC4, SERP1, SERPINE2, SERTM1, SERTM2, SESTD1, SETD1A, SETD6, SETDB1, SEZ6, SEZ6L, SF3B2, SFI1, SFMBT1, SFR1, SFRP1, SFTPA1, SFXN4, SGCB, SGCE, SGIP1, SGK1,
SGO1, SGSM1, SGSM3, SGTA, SGTB, SH2B3, SH2D3A, SH2D5, SH2D7, SH3BGR, SH3GL2, SH3GL3, SH3PXD2A, SH3PXD2B, SH3RF2, SH3RF3, SHANK3, SHARPIN, SHB, SHC1, SHC2, SHC3, SHCBP1, SHCBP1L, SHE,
SHF, SHISA2, SHISA3, SHISA5, SHISA8, SHISAL2A, SHMT1, SHOC2, SHOX, SHQ1, SHROOM2, SHROOM4, SHTN1, SIGLEC6, SIK2, SIKE1, SIM2, SIN3A, SIPA1, SIRAL2, SIRPG, SIRT2, SIRT5, SIRT6, SIVA1,
SIX2, SIX5, SIX6, SKA1, SKA3, SKIC3, SKIDA1, SKIL, SKP2, SLAIN1, SLAMF1, SLAMF8, SLBP, SLC10A3, SLC10A4, SLC10A7, SLC12A8, SLC12A9, SLC14A1, SLC15A1, SLC15A3, SLC16A1, SLC16A10, SLC16A12, SLC16A2,
SLC17A8, SLC18A2, SLC18B1, SLC19A2, SLC19A3, SLC1A1, SLC1A2, SLC1A5, SLC20A1, SLC22A15, SLC22A17, SLC22A23, SLC22A3, SLC22A4, SLC24A3, SLC25A10, SLC25A12, SLC25A14, SLC25A15, SLC25A16, SLC25A19, SLC25A21, SLC25A23, SLC25A27, SLC25A32,
SLC25A35, SLC25A39, SLC25A4, SLC25A40, SLC25A42, SLC25A44, SLC25A46, SLC25A48, SLC25A5-AS1, SLC25A6, SLC26A2, SLC26A4, SLC26A5, SLC26A6, SLC26A7, SLC26A8, SLC26A9, SLC27A1, SLC27A3, SLC27A4, SLC27A6, SLC29A2, SLC2A12, SLC2A13, SLC2A14,
SLC2A3, SLC30A10, SLC30A2, SLC30A4, SLC30A5, SLC30A6, SLC30A7, SLC34A2, SLC35A1, SLC35A3, SLC35B4, SLC35D2, SLC35D3, SLC35D4, SLC35E1, SLC35E3, SLC35E4, SLC35F1, SLC35F3, SLC36A4, SLC37A2, SLC38A3, SLC38A6, SLC38A9, SLC39A1,
SLC39A11, SLC39A13, SLC39A14, SLC39A9, SLC40A1, SLC41A1, SLC44A1, SLC44A3, SLC46A2, SLC47A1, SLC49A3, SLC4A11, SLC4A4, SLC4A8, SLC52A1, SLC52A3, SLC5A6, SLC5A7, SLC60A1, SLC66A1LP, SLC66A3, SLC67A2, SLC6A1, SLC6A11, SLC6A17,
SLC6A20, SLC6A3, SLC6A4, SLC6A7, SLC6A9, SLC7A10, SLC7A11, SLC7A2, SLC7A3, SLC7A4, SLC7A6OS, SLC7A7, SLC7A8, SLC8A1, SLC8A2, SLC8B1, SLC9A2, SLC9A3-OT1, SLC9A7P1, SLC9A8, SLC9B1, SLCO2A1, SLCO4C1, SLEAR, SLF1,
SLF2, SLFN11, SLFN12, SLFN13, SLFN5, SLFNL1, SLIRP, SLIT2, SLMAP, SLX4, SMAD4, SMAD6, SMAD7, SMAGP, SMARCA2, SMARCAL1, SMARCB1, SMARCD1, SMC1B, SMC2, SMC5, SMCO4, SMDT1, SMG9, SMIM10L2A,
SMIM10L2B, SMIM11, SMIM12, SMIM13, SMIM14, SMIM20, SMIM26, SMIM7, SMIM8, SMOC2, SMPD1, SMPDL3B, SMS, SMTNL2, SMURF1, SMYD2, SMYD4, SMYD5, SNAI1, SNAI2, SNAI3, SNAP23, SNAP25, SNAP47, SNAR-E,
SNCAIP, SNCB, SNCG, SNHG10, SNHG12, SNHG15, SNHG20, SNHG32, SNHG8, SNORA10, SNORA11B, SNORA13, SNORA14B, SNORA16A, SNORA17A, SNORA24, SNORA26, SNORA37, SNORA3B, SNORA44, SNORA57, SNORA6, SNORA69, SNORA70, SNORA71D,
SNORA71E, SNORA7B, SNORA81, SNORD101, SNORD105, SNORD139, SNORD15B, SNORD27, SNORD28, SNORD31, SNORD32A, SNORD36A, SNORD45A, SNORD46, SNORD48, SNORD49A, SNORD49B, SNORD50A, SNORD54, SNORD58A, SNORD58C, SNORD59A, SNORD59B, SNORD68, SNORD79,
SNORD93, SNORD96B, SNPH, SNRNP200, SNRNP25, SNRNP27, SNRPD2, SNRPF, SNTA1, SNTG2, SNU13, SNURF, SNX1, SNX16, SNX17, SNX19, SNX22, SNX24, SNX25, SNX29, SNX29P2, SNX31, SNX32, SNX4, SNX6,
SOBP, SOCS1, SOCS2, SOCS5, SORBS1, SORBS3, SORCS1, SORCS2, SORCS3, SORD, SORT1, SOSTDC1, SOWAHA, SOWAHB, SOWAHC, SOX1, SOX11, SOX14, SOX21, SOX3, SOX30, SOX4, SOX5, SOX8, SP2,
SPAG16, SPAG17, SPAG5, SPAG5-AS1, SPAG6, SPAG7, SPAST, SPATA12, SPATA2, SPATA25, SPATA2L, SPATA32, SPATA33, SPATA4, SPATA6L, SPATA7, SPATC1L, SPATS1, SPATS2L, SPC24, SPC25, SPCS2, SPDL1, SPDYA, SPEF2,
SPEG, SPG21, SPG7, SPICE1, SPIN3, SPIN4, SPINK4, SPIRE2, SPMIP4, SPNS1, SPOCK3, SPR, SPRING1, SPRY2, SPRY3, SPRY4, SPRYD3, SPRYD7, SPSB3, SPSB4, SPTA1, SPTB, SPTBN5, SPTSSB, SPTY2D1,
SRCIN1, SRD5A1, SRD5A2, SREBF1, SREBF2, SREK1IP1, SRGAP1, SRP14, SRP54, SRP72, SRP9, SRPK3, SRPRA, SRPX, SRRM1, SRRM3, SRSF11, SRSF12, SRXN1, SS18L1, SSBP4, SSH1, SSH3, SSNA1, SSR1,
SSR2, SSR4, SSR4P1, SSTR2, SSX2IP, ST14, ST20, ST20-AS1, ST3GAL2, ST3GAL4, ST3GAL5, ST3GAL6, ST6GAL1, ST6GAL2, ST6GALNAC2, ST6GALNAC3, ST6GALNAC4, ST7-OT4, ST8SIA2, STAB1, STAC, STAG3L4, STAMBP, STAR, STARD3,
STARD4, STAT2, STAT4, STAT5A, STAT6, STAU1, STAU2, STC1, STEAP1, STEAP1B, STEAP2, STEAP4, STK25, STK32A, STK32C, STK33, STK36, STK39, STMN3, STMP1, STOML3, STOX1, STOX2, STPG2, STRA13,
STRADB, STRIP2, STUM, STX12, STX18, STX1B, STX2, STX3, STX4, STX8, STXBP2, STXBP4, STXBP6, STYXL1, STYXL2, SUCLG1, SUCLG2, SUDS3, SUGP1, SUGP2, SUGT1P3, SULF2, SULT1A2, SULT4A1, SUMO3,
SUN2, SUOX, SUPT3H, SUPT4H1, SUPT7L, SUPV3L1, SURF1, SURF2, SUSD4, SUSD5, SV2B, SV2C, SVBP, SVEP1, SVOP, SWI5, SYBU, SYCE2, SYCN, SYDE2, SYF2, SYMPK, SYN2, SYN3, SYNC,
SYNDIG1, SYNDIG1L, SYNE1, SYNGR4, SYNJ2, SYNJ2BP, SYNJ2BP-COX16, SYP, SYS1, SYS1-DBNDD2, SYT11, SYT13, SYT14, SYT15, SYT17, SYT2, SYT3, SYT6, SYT7, SYT9, SYTL2, SYTL3, SYVN1, SZT2, TAB3,
TADA2A, TADA2B, TAF10, TAF13, TAF1A, TAF2, TAF3, TAF5L, TAF6L, TAF7, TAF9B, TAFA4, TAFAZZIN, TAGLN, TALDO1, TAMALIN, TANGO6, TAPBPL, TARBP2, TASP1, TATDN1, TATDN3, TAX1BP1, TAX1BP3, TBC1D1,
TBC1D10C, TBC1D16, TBC1D17, TBC1D19, TBC1D23, TBC1D32, TBC1D4, TBC1D8, TBC1D8B, TBC1D9, TBCB, TBCD, TBCK, TBK1, TBKBP1, TBL1Y, TBPL1, TBX20, TBX21, TBX4, TBX6, TBXA2R, TCEAL2, TCEAL3, TCEAL4,
TCEAL5, TCEAL8, TCERG1L, TCF15, TCF24, TCF3, TCF7, TCF7L1, TCIRG1, TCP1, TCP11, TCTA, TCTN3, TDP1, TDP2, TDRD10, TDRD3, TDRD5, TDRD7, TDRKH, TEAD1, TEAD2, TEAD4, TECPR1, TECPR2,
TEDC2, TEF, TEFM, TEKT1, TEKT2, TEKT3, TEN1, TEN1-CDK3, TENT5B, TENT5D, TEPSIN, TERF1, TERT, TESC, TESK1, TEX101, TEX19, TEX22, TEX9, TF, TFAM, TFAP2E, TFAP4, TFB1M, TFCP2L1,
TFEC, TFIP11, TFPI2, TFPT, TFR2, TGIF1, TGIF2, TGM2, THADA, THAP10, THAP2, THAP5, THAP7, THAP7-AS1, THAP8, THBD, THBS1, THBS3, THBS4, THNSL2, THOC1, THOC5, THRA, THSD7A, THYN1,
TIAM1, TIAM2, TICAM2, TIFAB, TIGAR, TIGD3, TIGD6, TIGD7, TIMCC, TIMELESS, TIMM10, TIMM17B, TIMM29, TIMM44, TIMM50, TIMM8B, TIMM9, TIMP4, TJP1, TK1, TLCD1, TLCD2, TLCD3A, TLCD3B, TLE1,
TLL2, TLR1, TLR2, TLR3, TLR4, TLR5, TLX2, TM2D2, TM4SF1, TM6SF2, TM9SF3, TMC4, TMC5, TMC7, TMCC3, TMCO1, TMCO4, TMED1, TMED2, TMED4, TMED9, TMEFF1, TMEM101, TMEM108, TMEM116,
TMEM117, TMEM120A, TMEM120B, TMEM125, TMEM126A, TMEM126B, TMEM127, TMEM128, TMEM130, TMEM132A, TMEM132C, TMEM132E, TMEM135, TMEM140, TMEM141, TMEM143, TMEM144, TMEM145, TMEM147, TMEM14C, TMEM150B, TMEM150C, TMEM151B, TMEM154, TMEM158,
TMEM160, TMEM161A, TMEM161B, TMEM167A, TMEM169, TMEM170B, TMEM171, TMEM176A, TMEM176B, TMEM177, TMEM179, TMEM18, TMEM184B, TMEM185A, TMEM186, TMEM192, TMEM196, TMEM213, TMEM214, TMEM215, TMEM216, TMEM219, TMEM220, TMEM232, TMEM234,
TMEM237, TMEM240, TMEM248, TMEM250, TMEM255B, TMEM256, TMEM256-PLSCR3, TMEM258, TMEM26, TMEM260, TMEM267, TMEM35A, TMEM37, TMEM38A, TMEM39A, TMEM39B, TMEM40, TMEM42, TMEM45A, TMEM45B, TMEM47, TMEM50B, TMEM52, TMEM53, TMEM54,
TMEM61, TMEM63C, TMEM67, TMEM68, TMEM72-AS1, TMEM74, TMEM79, TMEM87A, TMEM87B, TMEM8B, TMEM92, TMEM97, TMEM9B, TMIE, TMIGD2, TMPPE, TMPRSS2, TMSB15A, TMSB15B, TMT1B, TMTC2, TMTC3, TMUB2, TMX2, TMX2-CTNND1,
TMX4, TNC, TNFAIP1, TNFRSF11B, TNFRSF14, TNFRSF21, TNFSF13B, TNFSF14, TNFSF15, TNFSF18, TNFSF9, TNIK, TNK1, TNPO1, TNS1, TOB2, TOB2P1, TOM1L1, TOMM20L, TOMM22, TOMM40, TOMM5, TOMM6, TOMM70, TONSL,
TOP2A, TOP6BL, TOPBP1, TOR2A, TOR3A, TOX4, TP53BP2, TP53INP2, TPD52L1, TPM2, TPP2, TPPP, TPPP3, TPR, TPRKB, TPSD1, TPST1, TPTEP1, TRA2B, TRABD, TRADD, TRAF3, TRAF3IP2, TRAF3IP2-AS1, TRAF6,
TRAIP, TRAK2, TRAM1L1, TRAP1, TRAPPC11, TRAPPC12, TRAPPC2, TRAPPC2B, TRAPPC2L, TRAPPC4, TREML1, TREML2, TRERF1, TREX2, TRHDE, TRIAP1, TRIM14, TRIM17, TRIM23, TRIM32, TRIM37, TRIM44, TRIM45, TRIM61, TRIM62,
TRIM68, TRIOBP, TRIP13, TRIR, TRMT10B, TRMT10C, TRMT112, TRMT13, TRMT2A, TRMT5, TRMT6, TRMT61A, TRNAU1AP, TRNT1, TROAP, TRPA1, TRPC1, TRPC4, TRPC5, TRPM3, TRPM4, TRPT1, TRPV5, TRRAP, TRUB2,
TSACC, TSC2, TSC22D3, TSEN2, TSEN34, TSEN54, TSFM, TSG101, TSGA10, TSHR, TSHZ1, TSHZ2, TSKU, TSLIG3C, TSNARE1, TSPAN11, TSPAN12, TSPAN15, TSPAN16, TSPAN19, TSPAN5, TSPAN7, TSPAN9, TSPO, TSPYL3,
TSPYL5, TSR3, TSSK3, TSSK6, TSTD2, TTC12, TTC13, TTC19, TTC23L, TTC28, TTC3, TTC33, TTC34, TTC39A, TTC41P, TTC8, TTC9C, TTF2, TTI1, TTI2, TTK, TTL, TTLL1, TTLL11, TTLL13,
TTLL3, TTLL4, TTLL6, TTLL7, TTLL9, TTPA, TTPAL, TTR, TTTY14, TUBA1B, TUBA8, TUBB2A, TUBB3, TUBB4A, TUBB6, TUBBP5, TUBD1, TUBE1, TUBG2, TUBGCP4, TUFM, TUFT1, TUG1, TULP3, TUT1,
TUT4, TVP23B, TWIST1, TWIST2, TWNK, TXN2, TXNDC12, TXNDC16, TXNDC17, TXNL4A, TXNRD1, TXNRD3, TYK2, TYMSOS, TYRO3, TYW1B, TYW3, TYW5, U2AF1, U2AF1L4, UACA, UAP1, UBA1, UBAC1, UBALD1,
UBAP2L, UBASH3A, UBE2D1, UBE2D2, UBE2D3, UBE2D4, UBE2E2, UBE2G2, UBE2J1, UBE2Q1, UBE2QL1, UBE2R2, UBE2T, UBE3B, UBE4A, UBL5, UBL7, UBLCP1, UBQLN4, UBR7, UBXN1, UBXN10, UBXN11, UBXN2A, UBXN8,
UCA1, UCHL5, UCKL1-AS1, UCN2, UEVLD, UFD1, UFL1, UGCG, UGDH, UGGT2, UGT1A7, UGT3A2, UHRF1, ULBP2, ULBP3, ULK3, ULK4, UMODL1, UNC119, UNC13B, UNC13D, UNC50, UNC5A, UNC5C, UNC5D,
UNC80, UNK, UPF3A, UPF3B, UPK3A, UPK3B, UQCC1, UQCC2, UQCRQ, URB1, URB1-DT, URB2, URGCP, UROS, USB1, USE1, USH1C, USHBP1, USO1, USP11, USP13, USP16, USP18, USP2, USP27X,
USP28, USP31, USP35, USP37, USP40, USP43, USP46, USP49, USP50, USP53, USP9X, UST, UTP15, UTP20, UTP23, UTP4, UVSSA, UXT, VAMP3, VAMP4, VAMP5, VASH1, VASH2, VAT1, VAT1L,
VAV2, VAX2, VCPKMT, VEGFC, VGLL2, VGLL3, VIPAS39, VIRMA, VKORC1, VMA12, VMA21, VMA22, VNN1, VNN2, VOPP1, VPS11, VPS13B, VPS13D, VPS16, VPS18, VPS25, VPS26B, VPS28, VPS33A, VPS35,
VPS35L, VPS37C, VPS37D, VPS45, VPS50, VPS53, VRK3, VSIG10, VSIG2, VSTM1, VSTM2L, VSTM4, VSTM5, VTA1, VTI1A, VTRNA1-1, VTRNA1-3, VTRNA2-1, VWA2, VWA3B, VWA5A, VWA5B2, VWC2, VWCE, VWF,
WARS2, WASF3, WASH2P, WASHC2A, WBP11, WBP2NL, WDFY1, WDFY3, WDFY3-AS2, WDFY4, WDR13, WDR17, WDR18, WDR19, WDR20, WDR38, WDR4, WDR45, WDR48, WDR53, WDR54, WDR6, WDR62, WDR7, WDR74,
WDR86, WDR90, WDR93, WEE1, WFDC1, WFDC10A, WFDC3, WFIKKN1, WFIKKN2, WFS1, WHRN, WIPF2, WIPI1, WIZ, WNK2, WNK3, WNT10A, WNT2, WNT3, WNT3A, WNT4, WNT6, WNT7B, WNT9B, WRAP53,
WSCD1, WSCD2, WTIP, WWC1, WWC2, WWC2-AS2, WWOX, WWTR1-AS1, XAB2, XAF1, XK, XKR4, XKR7, XKR8, XKRX, XPC, XPNPEP1, XPO4, XRCC2, XRCC4, XRCC6, XRN2, XRRA1, XYLB, YAE1,
YBEY, YBX2, YIF1A, YIPF1, YIPF2, YIPF3, YIPF5, YIPF6, YJU2, YME1L1, YPEL1, YPEL2, YRDC, YTHDF3, YWHAH-AS1, YWHAZ, ZACN, ZAR1, ZBBX, ZBED11, ZBED3, ZBED6, ZBED8, ZBTB14, ZBTB20,
ZBTB21, ZBTB26, ZBTB37, ZBTB38, ZBTB39, ZBTB43, ZBTB45, ZBTB47, ZBTB49, ZBTB7C, ZBTB8A, ZBTB8B, ZC2HC1A, ZC2HC1C, ZC3H10, ZC3H13, ZC3H4, ZC3H7A, ZC3H8, ZCCHC18, ZCCHC4, ZCCHC9, ZDHHC1, ZDHHC12, ZDHHC13,
ZDHHC14, ZDHHC15, ZDHHC16, ZDHHC20, ZDHHC22, ZDHHC23, ZDHHC4, ZDHHC6, ZDHHC8BP, ZFAND4, ZFAS1, ZFAT-AS1, ZFC3H1, ZFP2, ZFP28, ZFP3, ZFP30, ZFP36, ZFP37, ZFP41, ZFP62, ZFP64, ZFP69, ZFP69B, ZFP82,
ZFP90, ZFPM2, ZFR, ZFX, ZFYVE16, ZG16B, ZGPAT, ZGRF1, ZHX2, ZIK1, ZIM2, ZKSCAN2, ZKSCAN4, ZKSCAN7, ZMAT3, ZMAT4, ZMPSTE24, ZMYM1, ZMYM5, ZMYND19, ZNF10, ZNF101, ZNF107, ZNF112, ZNF114,
ZNF12, ZNF124, ZNF132, ZNF133, ZNF134, ZNF135, ZNF14, ZNF140, ZNF141, ZNF142, ZNF143, ZNF148, ZNF154, ZNF155, ZNF160, ZNF165, ZNF169, ZNF174, ZNF177, ZNF18, ZNF180, ZNF189, ZNF197, ZNF2, ZNF204P,
ZNF211, ZNF212, ZNF214, ZNF219, ZNF221, ZNF222, ZNF223, ZNF225, ZNF226, ZNF229, ZNF23, ZNF230, ZNF232, ZNF233, ZNF234, ZNF236, ZNF239, ZNF24, ZNF248, ZNF25, ZNF250, ZNF251, ZNF256, ZNF257, ZNF26,
ZNF260, ZNF263, ZNF266, ZNF271P, ZNF274, ZNF28, ZNF283, ZNF284, ZNF285, ZNF287, ZNF292, ZNF30, ZNF300, ZNF302, ZNF317, ZNF319, ZNF32, ZNF322, ZNF331, ZNF334, ZNF337, ZNF33A, ZNF343, ZNF346, ZNF347,
ZNF35, ZNF350, ZNF354A, ZNF354C, ZNF365, ZNF37A, ZNF382, ZNF385A, ZNF385B, ZNF385D, ZNF391, ZNF396, ZNF397, ZNF398, ZNF408, ZNF41, ZNF410, ZNF415, ZNF417, ZNF418, ZNF420, ZNF425, ZNF426, ZNF43, ZNF431,
ZNF432, ZNF433, ZNF436, ZNF436-AS1, ZNF438, ZNF44, ZNF440, ZNF442, ZNF446, ZNF45, ZNF454, ZNF460, ZNF461, ZNF462, ZNF468, ZNF470, ZNF471, ZNF473, ZNF473CR, ZNF480, ZNF483, ZNF486, ZNF487, ZNF488, ZNF490,
ZNF491, ZNF497, ZNF500, ZNF501, ZNF502, ZNF506, ZNF510, ZNF511, ZNF513, ZNF518B, ZNF525, ZNF527, ZNF528, ZNF529, ZNF530, ZNF540, ZNF544, ZNF546, ZNF547, ZNF549, ZNF555, ZNF559-ZNF177, ZNF561, ZNF562, ZNF564,
ZNF565, ZNF566, ZNF568, ZNF57, ZNF571, ZNF572, ZNF573, ZNF576, ZNF577, ZNF578, ZNF579, ZNF580, ZNF582, ZNF583, ZNF584, ZNF585A, ZNF589, ZNF594, ZNF595, ZNF596, ZNF599, ZNF600, ZNF605, ZNF606, ZNF608,
ZNF611, ZNF613, ZNF614, ZNF615, ZNF619, ZNF620, ZNF622, ZNF623, ZNF625, ZNF625-ZNF20, ZNF628, ZNF629, ZNF630, ZNF639, ZNF641, ZNF644, ZNF653, ZNF660, ZNF664, ZNF664-RFLNA, ZNF667, ZNF668, ZNF670, ZNF670-ZNF695, ZNF671,
ZNF672, ZNF674, ZNF677, ZNF680, ZNF682, ZNF684, ZNF687, ZNF691, ZNF695, ZNF696, ZNF697, ZNF700, ZNF701, ZNF702P, ZNF704, ZNF71, ZNF710, ZNF717, ZNF718, ZNF721, ZNF727, ZNF746, ZNF747, ZNF75A, ZNF75D,
ZNF76, ZNF763, ZNF765, ZNF777, ZNF778, ZNF780B, ZNF781, ZNF782, ZNF784, ZNF785, ZNF786, ZNF788P, ZNF790, ZNF791, ZNF793, ZNF8, ZNF804B, ZNF808, ZNF81, ZNF813, ZNF814, ZNF815P, ZNF816, ZNF816-ZNF321P, ZNF829,
ZNF83, ZNF833P, ZNF836, ZNF837, ZNF841, ZNF844, ZNF845, ZNF846, ZNF85, ZNF850, ZNF853, ZNF875, ZNF876P, ZNF878, ZNF879, ZNF880, ZNF883, ZNF890P, ZNF91, ZNF93, ZPBP, ZPR1, ZRANB1, ZSCAN1, ZSCAN16,
ZSCAN2, ZSCAN22, ZSCAN23, ZSCAN25, ZSCAN26, ZSCAN29, ZSCAN30, ZSCAN31, ZSCAN32, ZSWIM2, ZSWIM3, ZSWIM5, ZW10, ZWINT, ZXDA, ZYG11A
